# NIH 3T3 Cells

Organism: Rattus norvegicus
Source: miEAA, miRWalk Organs mature

microRNAs (1):
rno-miR-335
